Set: TG(20:3n6/o-18:0/22:2(13Z,16Z))
Species: Homo sapiens
Database: Harmonizome dataset HMDB Metabolites of Enzymes
Link: http://www.hmdb.ca/metabolites/HMDB54003
Set type: metabolite
Association: protein-metabolite associations by manual literature curation
Measurement: association by literature curation

Genes (34):
MOGAT1, PNLIP, PLB1, PNPLA4, APOA1, MTTP, LIPG, CPT1A, P4HB, MOGAT2, CES1, APOB, APOA4, SLC27A1, LPL, LIPC, PNLIPRP1, CEL, APOE, MOGAT3, PNLIPRP2, LIPE, DGAT1, APOA5, CD36,
DGAT2, CPT1B, LIPA, PNPLA3, CPT2, MGLL, CETP, APOC3, LIPF
